# ATP-grasp fold, subdomain 1

Organism: Homo sapiens
Source: Harmonizome dataset InterPro Predicted Protein Domain Annotations
Set type: protein domain
Association: protein-protein domain associations by sequence similarity to domain signatures
Measurement: association by computational motif search

Genes (15):
ACACA, ACACB, CAD, CPS1, GART, MCCC1, PC, PCCA, RIMKLA, RIMKLB, SUCLA2, SUCLG2, SYN1, SYN2, SYN3

Link: https://www.ebi.ac.uk/interpro/entry/IPR013815
